protein/peptide accumulation: increased (part 1 of 4)
Saccharomyces cerevisiae S288C, Saccharomyces Genome Database phenotype annotations

Abundance of a specified peptide/protein; production to a certain level.

Child terms with annotated genes: protein/peptide accumulation: increased (methyl methanesulfonate) (28); protein/peptide accumulation: increased (cycloheximide) (24); protein/peptide accumulation: increased (sirolimus) (12); protein/peptide accumulation: increased (L-canavanine) (2); protein/peptide accumulation: increased (tunicamycin) (5); protein/peptide accumulation: increased (calcium(2+)) (2); protein/peptide accumulation: increased (hydroxyurea) (3); protein/peptide accumulation: increased (bortezomib) (1); protein/peptide accumulation: increased (1,4-dithiothreitol) (1); protein/peptide accumulation: increased (nocodazole) (2); protein/peptide accumulation: increased (L-methionine) (1); protein/peptide accumulation: increased (geldanamycin) (1); protein/peptide accumulation: increased (ethanol) (2); protein/peptide accumulation: increased (L-1,4-dithiothreitol) (3); protein/peptide accumulation: increased (acetic acid) (2); protein/peptide accumulation: increased (sodium chloride) (1); protein/peptide accumulation: increased (hydrogen peroxide) (4); protein/peptide accumulation: increased (2-trans,6-trans,10-trans-geranylgeranyl diphosphate) (1); protein/peptide accumulation: increased (glucose) (1); protein/peptide accumulation: increased (bisphenol A) (1)

Genes whose perturbation gives this phenotype (831):
- ACO1: null, homozygous diploid, systematic mutation set PMID:24870034
- ACO2: null, homozygous diploid, systematic mutation set PMID:24870034
- ADE12: null, homozygous diploid, systematic mutation set PMID:24870034
- ADE17: null, systematic mutation set PMID:25721128
- ADK1: null, homozygous diploid, systematic mutation set PMID:24870034
- AFG3: null, classical genetics PMID:23167605
- AFT1: null, classical genetics, iron-deficient medium PMID:16024809
- AFT2: null, classical genetics, iron-deficient medium PMID:16024809
- AGP2: null, classical genetics, up-regulation of ABC transporters Pdr5p and paralog Pdr15p PMID:38776347; null, classical genetics, up-regulation of phosphatidylinositol transfer protein Pdr16p PMID:38776347
- AHC1: null, homozygous diploid, large-scale survey PMID:18085829
- AIM22: null, systematic mutation set PMID:25721128
- AIM32: reduction of function, classical genetics, increased abundance of Tim13p PMID:34461091; reduction of function, classical genetics, increased abundance of Tim22p PMID:34461091; reduction of function, classical genetics, increased abundance of Tim23p PMID:34461091; 1 more
- AIM4: null, homozygous diploid, systematic mutation set PMID:24870034
- AIM44: null, classical genetics, elevated filamentous MAPK activity under basal conditions, indicated by levels of phosphorylated Kss PMID:32079658
- AIM9: null, systematic mutation set PMID:25721128
- ALD6: null, classical genetics, glucose-containing, upregulation of Gnd1/2p in comparison to the wild-type strain after 12 hours in glucose-containing m PMID:39273244
- ALG12: null, classical genetics, strong reduction in the degradation of misfolded carboxypeptidase Y (CPY*) PMID:19124653
- ALG9: null, classical genetics, strong reduction in the degradation of misfolded carboxypeptidase Y (CPY*) PMID:19124653
- ALY2: null, classical genetics, arginine-containing | cycloheximide chase, Put4p remains stable on the plasma membrane for at least 120 minutes after arginine supplementation, PMID:32800549
- AMA1: null, homozygous diploid, cells induced for meiosis PMID:11114178; null, homozygous diploid, cells induced for sporulation PMID:18946082; null, homozygous diploid, increased levels of Cdc20p in meiotic cells; substantially protected from degradation relative to th PMID:21118994; 1 more
- AMN1: overexpression, systematic mutation set, >10% of cells exhibit Rad52p foci compared to 5% in the control, an indicator of elevated DNA damage PMID:27551064; null, classical genetics, up-regulation of Ace2p levels in a background with a strong clumpy phenotype where the null allele r PMID:30273335; reduction of function, classical genetics, up-regulation of Ace2p levels in a background with a strong clumpy phenotype PMID:30273335
- APA2: null, systematic mutation set PMID:25721128
- APC11: conditional, systematic mutation set, permissive temperature (23°C) PMID:25721128
- APJ1: null, homozygous diploid, systematic mutation set PMID:24870034
- ARF1: null, classical genetics, Immunodetection experiment on lysed cells PMID:20043226
- ARG3: repressible, classical genetics, 1.7- to 3.6-fold increase in the production of heterologously expressed expressed Aspergillus oryzae PMID:35508267
- ARG4: repressible, classical genetics, 1.3- to 1.6-fold increase in the production of heterologously expressed expressed Aspergillus oryzae PMID:35508267
- ARG80: null, classical genetics, 1.5-fold increase in the production of heterologously expressed Aspergillus oryzae α-amylase in the  PMID:35508267
- ARG81: null, classical genetics, 1.6-fold increase in the production of heterologously expressed Aspergillus oryzae α-amylase in the  PMID:35508267
- ARP3: conditional, systematic mutation set, permissive temperature (23°C) PMID:25721128
- ARP5: null, classical genetics PMID:16361226
- ARP8: null, classical genetics PMID:16361226
- ARV1: null, classical genetics, nitrogen starvation, decreased degradation of Pgk1p by non-selective autophagy after nitrogen starvation PMID:24586198; null, systematic mutation set PMID:25721128
- ASF1: null, systematic mutation set PMID:19683497; null, systematic mutation set PMID:25721128
- ASK1: conditional, classical genetics, elevated temperature (35°C) | α-factor block release, Pds1p is maintained at high levels indicating stabilization in α-factor synchronized cells shifted t PMID:11799062
- ASM4: null, classical genetics PMID:16361226; null, homozygous diploid, systematic mutation set PMID:24870034
- ATG1: reduction of function, classical genetics, defective degradation of total cellular protein during starvation PMID:9190802; reduction of function, classical genetics, defective degradation of total cellular protein during starvation PMID:10735854; reduction of function, classical genetics, defective degradation of total cellular protein during starvation PMID:8224160; 9 more
- ATG10: null, classical genetics, nitrogen starvation, decreased turnover of GFP-Osh1p is an indicator of defective micronucleophagy (piecemeal microautoph PMID:18701704
- ATG11 (autophagy protein ATG11): reduction of function, classical genetics, defective degradation of total cellular protein during starvation PMID:10735854; null, classical genetics, nitrogen starvation, decreased turnover of GFP-Osh1p is an indicator of defective micronucleophagy (piecemeal microautoph PMID:18701704; null, classical genetics, nitrogen starvation, slight reduction in the degradation of Gsy2p, a glycogen synthase isoform induced after prolonged ni PMID:38832010; 2 more
- ATG12: null, classical genetics, nitrogen starvation, decreased turnover of GFP-Osh1p is an indicator of defective micronucleophagy (piecemeal microautoph PMID:18701704; null, classical genetics, significant increase in the production of heterologously expressed Aspergillus oryzae α-amylase in t PMID:35508267
- ATG13 (serine/threonine protein kinase regulatory subunit ATG13): null, classical genetics, nitrogen starvation, decreased turnover of GFP-Osh1p is an indicator of defective micronucleophagy (piecemeal microautoph PMID:18701704
- ATG14: reduction of function, classical genetics, defective degradation of total cellular protein during starvation PMID:10735854; null, classical genetics, required for overflow degradation of misfolded proteins when ERAD is saturated; excess A1PiZ is secr PMID:16267277; null, classical genetics, nitrogen starvation, decreased turnover of GFP-Osh1p is an indicator of defective micronucleophagy (piecemeal microautoph PMID:18701704
- ATG15: reduction of function, classical genetics, defective degradation of total cellular protein during starvation PMID:10735854; null, classical genetics, defective degradation of total cellular protein during starvation PMID:11566994; null, classical genetics, nitrogen starvation, decreased turnover of GFP-Osh1p is an indicator of defective micronucleophagy (piecemeal microautoph PMID:18701704; 1 more
- ATG16: reduction of function, classical genetics, defective degradation of total cellular protein during starvation PMID:10735854; null, classical genetics, nitrogen starvation, decreased turnover of GFP-Osh1p is an indicator of defective micronucleophagy (piecemeal microautoph PMID:18701704
- ATG17: null, classical genetics, nitrogen starvation, decreased turnover of GFP-Osh1p is an indicator of defective micronucleophagy (piecemeal microautoph PMID:18701704; null, classical genetics, nitrogen starvation, significant reduction in the degradation of Gsy2p, a glycogen synthase isoform induced after prolong PMID:38832010
- ATG18: null, classical genetics, nitrogen starvation, decreased turnover of GFP-Osh1p is an indicator of defective micronucleophagy (piecemeal microautoph PMID:18701704; null, classical genetics, steady state expression of Hsv2p increased ~50% in the null mutant PMID:42135946
- ATG2: null, classical genetics, nitrogen starvation, decreased turnover of GFP-Osh1p is an indicator of defective micronucleophagy (piecemeal microautoph PMID:18701704; null, classical genetics, nitrogen starvation, significant reduction in the degradation of Gsy2p, a glycogen synthase isoform induced after prolong PMID:38832010
- ATG20: null, classical genetics, Ssn2-9MYC significantly stabilized following N starvation, half-life of 7 h versus 2.6 h in wild-typ PMID:33678121
- ATG21 (Atg21p): null, classical genetics, nitrogen starvation, decreased turnover of GFP-Osh1p is an indicator of defective micronucleophagy (piecemeal microautoph PMID:18701704
- ATG22: null, classical genetics, defective degradation of total cellular protein during starvation; degradation is two-thirds of wild PMID:11058089
- ATG29: null, classical genetics, nitrogen starvation, decreased turnover of GFP-Osh1p is an indicator of defective micronucleophagy (piecemeal microautoph PMID:18701704
- ATG3: null, classical genetics, defective degradation of total cellular protein during starvation PMID:9023185; reduction of function, classical genetics, defective degradation of total cellular protein during starvation PMID:8050581; null, classical genetics, nitrogen starvation, decreased turnover of GFP-Osh1p is an indicator of defective micronucleophagy (piecemeal microautoph PMID:18701704
- ATG31: null, classical genetics, nitrogen starvation, decreased turnover of GFP-Osh1p is an indicator of defective micronucleophagy (piecemeal microautoph PMID:18701704
- ATG4: null, classical genetics, defective degradation of total cellular protein during starvation PMID:9649430; reduction of function, classical genetics, defective degradation of total cellular protein during starvation PMID:8050581; null, classical genetics, nitrogen starvation, decreased turnover of GFP-Osh1p is an indicator of defective micronucleophagy (piecemeal microautoph PMID:18701704
- ATG41: null, homozygous diploid, systematic mutation set PMID:24870034
- ATG45: null, classical genetics, nitrogen starvation, significant reduction in the degradation of Gsy2p, a glycogen synthase isoform induced after prolong PMID:38832010; overexpression, classical genetics, nitrogen starvation, severe impairment in the degradation of Gsy2p, a glycogen synthase isoform induced after prolonged n PMID:38832010; overexpression, classical genetics, nitrogen starvation, partially defective in the degradation of Gsy2p, a glycogen synthase isoform induced after prolonged PMID:38832010; 1 more
- ATG5: null, classical genetics, nitrogen starvation, decreased turnover of GFP-Osh1p is an indicator of defective micronucleophagy (piecemeal microautoph PMID:18701704
- ATG7: reduction of function, classical genetics, defective degradation of total cellular protein during starvation PMID:10735854; null, classical genetics, nitrogen starvation, decreased turnover of GFP-Osh1p is an indicator of defective micronucleophagy (piecemeal microautoph PMID:18701704; null, classical genetics, following shift to starvation or addition of sirolimus (rapa PMID:25042851; 1 more
- ATG8: null, classical genetics, defective degradation of total cellular protein during starvation PMID:9649430; reduction of function, classical genetics, defective degradation of total cellular protein during starvation PMID:10735854; reduction of function, classical genetics, defective degradation of total cellular protein during starvation PMID:16680092; 6 more
- ATG9: reduction of function, classical genetics, defective degradation of total cellular protein during starvation PMID:10735854; null, classical genetics, nitrogen starvation, decreased turnover of GFP-Osh1p is an indicator of defective micronucleophagy (piecemeal microautoph PMID:18701704
- ATP11: null, homozygous diploid, systematic mutation set PMID:24870034
- ATR1: null, homozygous diploid, large-scale survey PMID:18085829
- AVL9: null, classical genetics PMID:16361226
- AXL1 (Axl1p): null, classical genetics, P1 propheromone form is processed to P2 intermediate at a normal rate, but inefficiently processed t PMID:7569998
- AZF1 (Azf1p): null, classical genetics, increased expression of Ctt1p in the null mutant which is further enhanced in an azf1-Δ ras2-Δ doubl PMID:38029141
- BCK1: null, homozygous diploid, large-scale survey PMID:18085829; null, classical genetics, shift from rich (YPD) to poor carbon (YPG/E) source, reduction in the destruction of Cln2p after a shift from a rich to a poor carbon source resulting fr PMID:41985085
- BCK2: overexpression, systematic mutation set, >10% of cells exhibit Rad52p foci compared to 5% in the control, an indicator of elevated DNA damage PMID:27551064
- BDF1: null, homozygous diploid, large-scale survey PMID:18085829; null, classical genetics, increased spontaneous Rad52p foci, indicative of an accumulation of spontaneous DNA lesions PMID:34056863
- BDF2: null, homozygous diploid, large-scale survey PMID:18085829
- BEM2: null, classical genetics, increased accumulation of activated, GTP-bound Cdc42p PMID:17914457; null, systematic mutation set PMID:25721128
- BER1: null, systematic mutation set PMID:25721128
- BET2: conditional, systematic mutation set, permissive temperature (23°C) PMID:25721128
- BFA1 (Bfa1p): null, homozygous diploid, systematic mutation set PMID:24870034
- BIG1: repressible, classical genetics, nutrient rich, increased expression of Atg1p, Atg7p, Atg8p, Atg9p and Atg41p, genes essential for efficient autopha PMID:39259764
- BIM1: null, homozygous diploid, systematic mutation set PMID:24870034
- BOL3: null, systematic mutation set PMID:25721128
- BOS1: repressible, classical genetics PMID:2007627
- BRE1: null, classical genetics, logarithmic, enhanced levels of Set2p in the E3 ubiquitin ligase null mutant in log phase cells; increased stabil PMID:37796660; null, classical genetics, stationary, increased levels of Set2p in the null mutant relative to wt in chronologically aging cells PMID:37796660
- BRN1: conditional, systematic mutation set, permissive temperature (23°C) PMID:25721128
- BRP1: null, classical genetics, stationary, reduction in the degradation of ubiquitinated Agp2p in saturated culturesstationary PMID:37108141
- BSP1: null, classical genetics, mild increase in the quantity of Arc18p relative to wt PMID:38088874
- BUB2: null, homozygous diploid, large-scale survey PMID:18085829
- BUD23: null, homozygous diploid, systematic mutation set PMID:24870034
- BUD27: null, homozygous diploid, large-scale survey PMID:18085829
- BUD3 (Bud3p): overexpression, classical genetics, increased accumulation of GTP bound Cdc42p PMID:25002677
- BUD31: null, homozygous diploid, systematic mutation set PMID:24870034
- BUD32: null, classical genetics, Immunodetection experiment on lysed cells PMID:20043226
- CAD1: null, classical genetics, 49% increase in the production of heterologously expressed Aspergillus oryzae α-amylase in the null  PMID:35508267
- CAF20: overexpression, classical genetics, Ste12 protein levels are increased relative to wt in both untreated and mating pheromone treated cel PMID:18182159; overexpression, classical genetics, increased levels of Ste12p relative to wt in both untreated and α-factor treated cells; requires an  PMID:30136257
- CAJ1: overexpression, homozygous diploid, steady state levels of Tat1p increased relative to wt at 12, 20 and 37 deg C PMID:32777224; overexpression, homozygous diploid, steady state levels of Tat2p increased relative to wt at 12, 20 and 37 deg C PMID:32777224
- CAT5 (putative monooxygenase CAT5): null, classical genetics, significant increase in the production of heterologously expressed Aspergillus oryzae α-amylase in t PMID:35508267
- CBP3 (Cbp3p): null, homozygous diploid, systematic mutation set PMID:24870034
- CBT1: null, homozygous diploid, large-scale survey PMID:18085829
- CCR4: null, classical genetics PMID:33727038
- CCZ1: reduction of function, classical genetics, defective degradation of total cellular protein during starvation PMID:10735854
- CDC123: conditional, classical genetics, elevated temperature (37°C), large increase in the levels of Dma1p (Chf1p) PMID:15319434; conditional, classical genetics, elevated temperature (37°C), large increase in the levels of Dma2p (Chf2p) PMID:15319434
- CDC16: conditional, classical genetics, incubated in sporulation medium prior to temperature shift t, stabilized relative to wt cells where it increases until the end of meiosis I and the declines in MI PMID:11114178; repressible, classical genetics, Atp2p accumulates to higher levels in the repressible mutant PMID:36030696
- CDC20: conditional, homozygous diploid, sporulation media | elevated temperature (34.5°C), increased accumulation of Ume6p in meiotic cells, due to defective APC/C-mediated degradation PMID:17889668
- CDC23: conditional, homozygous diploid, sporulation | elevated temperature (35°C), down-regulation of Cdh1p in sporulation media is blocked in a conditional mutant of a core APC/C sub PMID:42160514
- CDC28 (cyclin-dependent serine/threonine-protein kinase CDC28): conditional, classical genetics, elevated temperature (37°C), increased stability of Srl3p (Whi7p) relative to wt PMID:28839131; conditional, classical genetics, nocodazole (12μg/ml), increased stabilization of Sic1p resulting from decreased degradation in metaphase-arrested cells af PMID:37690059
- CDC34: conditional, classical genetics, elevated temperature (37°C) PMID:18353967; conditional, classical genetics, elevated temperature (37°C), Ste4p, Ste20p, Ste7p and Ste5p are significantly stabilized PMID:20542006; repressible, classical genetics, tet-CDC34 promoter PMID:22844257; 4 more
- CDC39: null, classical genetics PMID:33727038
- CDC4: conditional, classical genetics, elevated temperature (37°C), Gpa1p becomes stabilized, with half-life increased more than two-fold PMID:20542006; conditional, classical genetics, elevated temperature (37°C) PMID:22844257; conditional, classical genetics, elevated temperature (37°C) | cycloheximide chase, Isr1p is stabilized relative to wt where it has a half-life of 30 min. PMID:32579556
- CDC45: repressible, classical genetics, alpha factor block release, abnormally high levels of Eco1p upon release from a G1 phase block, and Eco1p degradation is greatly PMID:28918948
- CDC48: conditional, classical genetics, permissive temperature (23°C) | cycloheximide chase, increased stability of misfolded CPY; similar results with cdc48-3 PMID:11740563; conditional, classical genetics, elevated temperature (37°C) | cycloheximide chase, increased half-life of Hmg2p (and also CPY*); similar results with cdc48-1 (cs allele) and cdc48-7 ( PMID:11756557; conditional, classical genetics, permissive temperature, decreased turnover of CPY*, a mutant form of carboxypeptidase Y PMID:11813000; 18 more
- CDC5: conditional, classical genetics, elevated temperature (37°C), mutant cells fail to degrade Clb2p PMID:9482731; overexpression, classical genetics, increased accumulation of Atp2p when Cdc5p is overexpressed PMID:36030696
- CDC53: conditional, classical genetics, elevated temperature (37°C) PMID:18353967; conditional, classical genetics, elevated temperature (37°C) PMID:22844257; conditional, classical genetics, elevated temperature (37°C) | cycloheximide (100μg/ml), Srl3p (Whi7p) is highly stabilized in the cycloheximide-treated mutant relative to wt, suggesting th PMID:28839131; 2 more
- CDC55 (protein phosphatase 2A regulatory subunit CDC55): null, homozygous diploid, sporulation medium, 1 hr delay in initiation of Pds1p degradation, and additional 1 hr delay in completion PMID:21690311; null, homozygous diploid, sporulation medium, 1 hr delay in initiation of Rec8p degradation, and additional 1 hr delay in completion PMID:21690311
- CDC6: overexpression, systematic mutation set, >10% of cells exhibit Rad52p foci compared to 5% in the control, an indicator of elevated DNA damage PMID:27551064
- CDC8: conditional, systematic mutation set, permissive temperature (23°C) PMID:25721128
- CDH1 (Cdh1p): null, classical genetics PMID:9334304; null, classical genetics, increase in the levels of both an N-terminally (Nt) formylated and an unformylated (fMet) reporter i PMID:30409808; null, classical genetics, Atp2p accumulates to higher levels in the null mutant PMID:36030696
- CEG1: conditional, systematic mutation set, permissive temperature (23°C) PMID:25721128
- CEM1: null, systematic mutation set PMID:25721128
- CFT2: conditional, systematic mutation set, permissive temperature (23°C) PMID:25721128
- CHC1: null, classical genetics, elevated levels of Tma17p in the null mutant under basal conditions PMID:38949052
- CHD1: null, homozygous diploid, systematic mutation set PMID:24870034; null, systematic mutation set PMID:25721128; null, classical genetics, quantity of Pds5p increased relative to wt PMID:31222142
- CHL1: null, classical genetics, quantity of Pds5p increased relative to wt PMID:31222142
- CHO2: null, homozygous diploid, systematic mutation set PMID:24870034
- CHP1: null, classical genetics PMID:38360885
- CHS5: null, classical genetics PMID:16498409; null, classical genetics, methionine-containing (20mg/L), significant increase in the total amount of Mup1p in mutant cells under conditions of methionine exc PMID:33978245
- CHZ1: null, systematic mutation set PMID:25721128
- CIC1: conditional, classical genetics, pulse-chase analysis | elevated temperature (37°C), ~2.5 fold increase in the half life of a version of Grr1p lacking the N-terminal 280 AA PMID:11500370; conditional, classical genetics, pulse-chase analysis | elevated temperature (37°C), ~2.5 fold stabilization of Cdc4p, with half life increasing from 3 to 8 min. PMID:11500370
- CIM1 (mitochondrial HMG-box protein CIM1): overexpression, classical genetics, fermentable carbon source, strong accumulation of the mitochondrial precursor of matrix-targeted Abf2p; indicative of decreased PMID:37850632; overexpression, classical genetics, fermentable carbon source, strong accumulation of the mitochondrial precursor of matrix-targeted Mdj1p; indicative of decreased PMID:37850632
- CIN8: null, classical genetics, sporulation media, Delay in degradation of the reporter protein PMID:31964755
- CIP1 (Cip1p): overexpression, classical genetics, alpha-factor block release, Sic1 remains stable, compared to wt where it is degraded soon after release PMID:27005485
- CIT1: null, homozygous diploid, systematic mutation set PMID:24870034
- CKB2 (casein kinase 2 regulatory subunit CKB2): null, classical genetics, significant increase in the production of heterologously expressed Aspergillus oryzae α-amylase in t PMID:35508267
- CKS1: unspecified, classical genetics, phosphate-binding pocket is required for phosphorylation and degradation of Sic1p PMID:21993622
- CLC1: null, classical genetics, increased abundance of the Gag major capsid protein of retrotranposon Ty1 virus-like particles PMID:20498295
- CLN3: activation, classical genetics, ~1.25-fold increase in the levels of Ndd1p, an SCFGrr1 target, in asynchronous, rapidly growing cell PMID:38231863; activation, classical genetics, ~1.5-fold increase in the levels of Hof1p, an SCFGrr1 target, in asynchronous, rapidly growing cells PMID:38231863; activation, classical genetics, alpha factor block release, increased expression of Hof1p, an SCFGrr1 target, during mitosis, in synchronized cells released fro PMID:38231863; 2 more
- CNS1: conditional, systematic mutation set, permissive temperature (23°C) PMID:25721128
- COF1: conditional, classical genetics, elevated temperature (37°C) PMID:22553351
- COX16: null, homozygous diploid, large-scale survey PMID:18085829; null, homozygous diploid, systematic mutation set PMID:24870034
- COX20: null, homozygous diploid, systematic mutation set PMID:24870034
- CPT1: null, classical genetics, significant increase in the production of heterologously expressed Aspergillus oryzae α-amylase in t PMID:35508267
- CRD1: null, systematic mutation set PMID:25721128
- CRP1: null, classical genetics, nitrogen starvation, slight reduction in the degradation of Gsy2p, a glycogen synthase isoform induced after prolonged ni PMID:38832010
- CSC1 (Csc1p): null, classical genetics, significant increase in the production of heterologously expressed Aspergillus oryzae α-amylase in t PMID:35508267
- CSE2 (Cse2p): null, systematic mutation set PMID:25721128
- CSM1 (Csm1p): null, classical genetics PMID:16361226
- CTF19: null, homozygous diploid, large-scale survey PMID:18085829; null, homozygous diploid, meiotic metaphase I, increased accumulation of Cdc5p in the null mutant relative to wt in cells arrested in meiotic metap PMID:39705398
- CTF4: null, homozygous diploid, large-scale survey PMID:18085829
- CTK1: null, homozygous diploid, systematic mutation set PMID:24870034
- CTP1: null, classical genetics, levels of Cox13p, a subunit of complex IV, are increased by 21% in mitochondrial from the null mutan PMID:38750837; null, classical genetics, levels of Cox2p, a subunit of complex IV, are increased by 31% in mitochondrial from the null mutant PMID:38750837
- CTS1: null, homozygous diploid, systematic mutation set PMID:24870034
- CUE1: null, classical genetics PMID:18812321
- CUE5: null, classical genetics PMID:25042851; null, classical genetics, elevated temperature (30°C) PMID:25042851; null, classical genetics, elevated temperature (37°C) PMID:25042851; 2 more
- CUP9: null, classical genetics PMID:16361226
- CUZ1: null, classical genetics, slowdown in ubiquitin-fusion degradation kinetics PMID:24121501; null, classical genetics, elevated temperature (37°C), weak impairment in the degradation of mutated carboxypeptidase Y, an ERAD substrate PMID:24121501
- CYC7: overexpression, classical genetics, CYC7-1 causes the production of approximately 30 times the normal amount of iso-2-cytochrome c PMID:206486
- CYM1: null, homozygous diploid, systematic mutation set PMID:24870034
- CYS3: repressible, classical genetics, 1.5-fold increase in the production of heterologously expressed expressed Aspergillus oryzae α-amyla PMID:35508267
- CYS4 (cystathionine beta-synthase CYS4): repressible, classical genetics, 2.8-fold increase in the production of heterologously expressed expressed Aspergillus oryzae α-amyla PMID:35508267
- DAK2: null, homozygous diploid, large-scale survey PMID:18085829
- DBF2: conditional, classical genetics PMID:22573892
- DBF4: conditional, systematic mutation set, permissive temperature (23°C) PMID:25721128
- DBR1: null, classical genetics PMID:16361226
- DCC1: null, homozygous diploid, systematic mutation set PMID:24870034
- DCP2: conditional, systematic mutation set, permissive temperature (23°C) PMID:25721128
- DCR2: null, classical genetics PMID:21912603; null, systematic mutation set PMID:25721128
- DDC1: null, homozygous diploid, large-scale survey PMID:18085829
- DDI1: null, classical genetics, Ho is stabilized, based on an increase in the half-life using pulse-chase analysis PMID:15964793; null, classical genetics, UV (400J/m2) | cycloheximide (100μg/mL), genotoxin-induced degradation of Rpb1 completely inhibited in UV-treated cells PMID:31902667
- DDR2: null, homozygous diploid, large-scale survey PMID:18085829
- DED1 (DEAD-box ATP-dependent RNA helicase DED1): conditional, systematic mutation set, permissive temperature (23°C) PMID:25721128
- DEG1: null, homozygous diploid, systematic mutation set PMID:24870034
- DEP1: null, classical genetics, late stationary, increased expression of Atg32p in late stationary phase relative to wt cells where Atg32p is not exp PMID:36283334
- DET1: null, homozygous diploid, systematic mutation set PMID:24870034
- DFM1: null, classical genetics, cycloheximide treated, some stabilization of a misfolded ER membrane substrate PMID:20579315; null, classical genetics, cycloheximide treated, strong stabilization of this ERAD-C substrate PMID:20579315
- DHH1: null, classical genetics, Immunodetection experiment on lysed cells PMID:20043226; reduction of function, homozygous diploid, nitrogen starvation (SLAD), slightly higher levels of Ste12p, a protein induced in wt cells under filamentation-inducing conditi PMID:32989641; null, classical genetics, YPD, increased levels of Atg1p under nutrient-rich conditions PMID:30973873
- DIA2 (DNA-binding SCF ubiquitin ligase subunit DIA2): unspecified, classical genetics, alpha-factor, Cdc6p is stabilized in G1 when the F-box domain is deleted PMID:23129771; null, systematic mutation set PMID:25721128
- DLT1: null, systematic mutation set PMID:25721128
- DMA1: null, classical genetics, cycloheximide chase PMID:20351217
- DMA2: overexpression, classical genetics, increased levels of Gcd11p relative to wt PMID:15319434; null, classical genetics, cycloheximide chase PMID:20351217
- DNA2: conditional, systematic mutation set, permissive temperature (23°C) PMID:25721128
- DNM1: null, classical genetics, statistically significant increase in expression of Tom70p in both young and old cells PMID:35234609
- DOA1: null, classical genetics, elevated temperature (38°C) | cycloheximide (115μg/ml), robust stabilization of Nup1-GFP, a destabilized version of Nup1p, assayed under heat stress conditi PMID:38302116
- DOA4: overexpression, classical genetics, increased accumulation of Ase1p PMID:30207830; null, classical genetics, degradation of misfolded cytosolic QC substrate Ste6* is significantly slower than wt; >47% remainin PMID:32401766
- DOC1: conditional, classical genetics, elevated temperature (37°C) PMID:9348530
- DRS2 (aminophospholipid-translocating P4-type ATPase DRS2): null, classical genetics, Immunodetection experiment on lysed cells PMID:20043226
- DSC2: null, classical genetics, elevated steady-state levels of Orm2p PMID:31368600
- DSC3: null, classical genetics, elevated steady-state levels of Orm2p PMID:31368600
- DSK2: overexpression, classical genetics PMID:11805328; null, classical genetics, ethanol grown cells shifted to glucose, delayed degradation of FBPase after shift from gluconeogenic to glycolytic growth PMID:20206597
- DUG1: null, classical genetics PMID:16361226
- EAF1: null, classical genetics, 3.77-fold increase in the abundance of Dur1p in the null mutant PMID:33253187; null, classical genetics, increased abundance of Gsy2p in the null mutant; similar results obtained for Gsy1p and Gbd1p PMID:33253187
- EAF3: null, classical genetics PMID:16361226
- ECM11: null, homozygous diploid, large-scale survey PMID:18085829
- ECM9: null, classical genetics, increased expression of Ykt6p in the null mutant PMID:40049413
- ECO1: conditional, classical genetics, YPGal | permissive temperature (30°C), Gal2p is induced faster and to higher levels than in wt cells upon shift to galactose-containing med PMID:19948494
- EFT2: conditional, classical genetics, elevated temperature (38°C), increased quantity of polysomes, and decreased 80S (monosome) levels PMID:19338753
- EGD2: null, heterozygous diploid PMID:27346163
- ELC1: null, homozygous diploid, systematic mutation set PMID:24870034
